Organism: Homo sapiens
Source: Harmonizome dataset GO Biological Process Annotations 2023
Set type: biological process
Association: gene-biological process associations from curated gene annotations
Measurement: association by literature curation

Genes (11):
FLNA, GP1BA, GP1BB, GP5, GP9, KIT, MED1, MPIG6B, SH2B3, THPO, ZNF385A

Gene set: megakaryocyte development
The process whose specific outcome is the progression of a megakaryocyte cell over time, from its formation to the mature structure. Megakaryocyte development does not include the steps involved in committing a cell to a megakaryocyte fate. A megakaryocyte is a giant cell 50 to 100 micron in diameter, with a greatly lobulated nucleus, found in the bone marrow. (Gene Ontology, GO_0035855)
Link: http://amigo.geneontology.org/amigo/term/GO_0035855
